Organism: Homo sapiens
Source: Harmonizome dataset ENCODE Transcription Factor Binding Site Profiles (part 1 of 2)
Set type: transcription factor binding site profile
Association: gene-transcription factor binding site profile associations by binding of transcription factor near transcription start site of gene in cell line
Measurement: transcription factor DNA-binding by ChIP-seq

Genes (3438):
AAGAB, AAMDC, AAR2, AARS2, AARSD1, AATF, ABCA17P, ABCA3, ABCB10, ABCB8, ABCC10, ABCC5, ABCD3, ABCE1, ABHD12, ABHD13, ABHD17B, ABHD18, ABHD3, ABHD5, ABI1, ABITRAM, ABRAXAS2, ACAP2, ACAP3,
ACAT2, ACCS, ACO2, ACOT7, ACOX3, ACP1, ACP2, ACSF3, ACTL6A, ACTN1, ACTR2, ACTR3B, ACTR5, ACTR8, ACY1, ACYP2, ADAM8, ADARB1, ADAT2, ADCK1, ADGB, ADGRD2, ADI1, ADK, ADNP,
ADO, ADPGK, ADPRS, AFF4, AFG3L1P, AFTPH, AGAP3, AGBL3, AGBL5, AGFG2, AGK, AGO3, AGPS, AGTRAP, AHCY, AHCYL1, AHCYL2, AHI1, AHI1-DT, AIDA, AIF1L, AIFM1, AIMP1, AIP, AIRIM,
AK2, AK8, AK9, AKAP17A, AKAP8, AKAP8L, AKT1S1, AKT2, ALG1, ALG10, ALG12, ALG13, ALG8, ALG9, ALKBH3, ALKBH4, ALKBH7, ALOXE3, ALYREF, AMACR, AMDHD2, ANAPC1, ANAPC10, ANAPC11, ANAPC2,
ANAPC5, ANG, ANGEL2, ANKHD1, ANKHD1-EIF4EBP3, ANKRD12, ANKRD13A, ANKRD13C, ANKRD13C-DT, ANKRD16, ANKRD17, ANKRD24, ANKRD30BL, ANKRD37, ANKRD39, ANKRD40, ANKRD46, ANLN, ANO8, ANTKMT, AP1B1, AP1G1, AP1M1, AP2A1, AP2B1,
AP2M1, AP3M1, AP3S2, AP4B1, AP4E1, AP4M1, AP5Z1, APBA3, APBB3, APC2, APEX1, API5, APMAP, APOM, ARAF, ARF1, ARF4, ARF5, ARFGAP3, ARFGEF2, ARFIP1, ARFIP2, ARFRP1, ARHGAP12, ARHGAP22,
ARHGAP4, ARHGEF12, ARID1A, ARID3B, ARK2N, ARL15, ARL16, ARL2, ARL2-SNX15, ARL4A, ARL6IP4, ARL8B, ARMC1, ARMC10, ARMC2, ARMC5, ARMH1, ARPC1A, ARPC2, ARPC4, ARPC4-TTLL3, ARPC5, ARPC5L, ARRDC1-AS1, ARRDC2,
ARRDC4, ARV1, ARVCF, ASB16-AS1, ASF1B, ASH2L, ASL, ASNS, ATAD1, ATAD3A, ATAD3B, ATE1, ATF6, ATG16L1, ATG2B, ATG3, ATG4A, ATG5, ATG7, ATL3, ATOSA, ATOSB, ATP11A, ATP5F1B, ATP5F1E,
ATP5PF, ATP5PO, ATP6V0B, ATP6V0C, ATP6V0D1, ATP6V1C1, ATP6V1D, ATP6V1H, ATR, ATRAID, ATXN10, ATXN2L, ATXN7, ATXN7L3B, AUP1, AURKA, AURKAIP1, AVL9, AXIN1, AZI2, B2M, B3GALT4, B3GALT6, B3GAT3, B3GNT1,
B4GALT3, B4GALT7, BAD, BAG1, BAG4, BAG5, BAGE, BAGE2, BAGE3, BAGE4, BAGE5, BAK1, BANF1, BANP, BAP1, BATF2, BAX, BBIP1, BBLN, BBOF1, BBS1, BBS10, BBS12, BBS9, BCAP29,
BCAS2, BCDIN3D, BCKDHB, BCL2L2, BCL2L2-PABPN1, BCL7B, BCR, BDNF-AS, BDP1, BECN1, BEND6, BET1L, BEX4, BHLHE40, BICD2, BICDL1, BICRA, BLOC1S1, BLOC1S1-RDH5, BLOC1S3, BLOC1S5, BLOC1S5-TXNDC5, BLOC1S6, BMI1, BMP2K,
BMS1, BMS1P4, BNIP1, BNIP3, BOD1, BOD1L1, BOK, BOK-AS1, BOLA1, BOP1, BORCS8, BORCS8-MEF2B, BPGM, BPTF, BRAT1, BRD3OS, BRD8, BRF2, BRIX1, BRMS1, BROX, BRPF1, BRWD1, BRWD1-AS1, BTBD1,
BTBD10, BTF3, BUD23, BUD31, BYSL, C10orf95, C11ORF48, C11orf71, C12orf57, C15orf40, C16orf46, C16orf95, C17orf75, C18ORF21, C19orf47, C1GALT1C1, C1orf159, C1orf174, C1orf198, C1orf35, C1orf52, C1orf74, C1RL, C1RL-AS1, C20orf96,
C22orf39, C2CD3, C2CD5, C2orf42, C3orf18, C3orf38, C4orf46, C5orf22, C5orf34, C5orf63, C6orf120, C6orf52, C6orf89, C7orf25, C8orf33, C8orf44, C8orf44-SGK3, C9orf163, C9orf43, C9orf72, C9orf85, CAAP1, CAB39, CACTIN, CAD,
CALM1, CALR, CAMK2G, CAMKMT, CAMLG, CAMTA2, CANT1, CANX, CAP1, CAPN10, CAPN7, CAPZA1, CARD19, CARD8, CARD8-AS1, CASC2, CASKIN1, CASKIN2, CASP6, CASP9, CATSPERD, CATSPERG, CBFB, CBL, CBLL1,
CBX3P2, CBX4, CBX6, CC2D1B, CCAR2, CCDC102B, CCDC107, CCDC12, CCDC124, CCDC137, CCDC142, CCDC157, CCDC174, CCDC18, CCDC186, CCDC191, CCDC25, CCDC57, CCDC59, CCDC7, CCDC78, CCDC85B, CCDC86, CCDC88A, CCDC9,
CCDC92, CCL15, CCNB1, CCND3, CCNH, CCNI, CCNK, CCNL1, CCNL2, CCNQ, CCNT1, CCNT2, CCNYL1, CCT2, CCT4, CCT6A2P, CCT7, CCT8, CD164, CD2BP2, CD46, CD59, CDC123, CDC27, CDC42EP2,
CDC42SE1, CDC42SE2, CDC45, CDC73, CDCA2, CDCA3, CDCA8, CDIN1, CDK11A, CDK11B, CDK4, CDK5RAP1, CDK5RAP2, CDKL3, CDKN2AIP, CDNF, CELSR3, CEMP1, CENPBD1P, CENPL, CENPN, CENPO, CENPP, CENPQ, CENPS,
CENPS-CORT, CENPT, CENPU, CENPW, CEP104, CEP152, CEP162, CEP19, CEP250, CEP41, CEP44, CEP57, CEP76, CEP95, CERCAM, CETN3, CETN4P, CFAP20, CFAP20DC, CFAP263, CFAP298, CFAP410, CFAP418, CFDP1, CFL1P1,
CGGBP1, CHAF1A, CHAMP1, CHCHD2, CHCHD3, CHCHD5, CHD9, CHERP, CHFR, CHLSN, CHMP2A, CHMP2B, CHMP3, CHMP4A, CHMP4B, CHMP5, CHPF, CHST14, CHTF18, CHTF8, CHTOP, CHUK, CHURC1, CHURC1-FNTB, CIAO3,
CIAPIN1, CIB1, CIDECP1, CIRBP, CIRBP-AS1, CISD1, CISD2, CITED2, CKAP2L, CKAP5, CKLF, CKLF-CMTM1, CKS1B, CLASP2, CLCN6, CLCN7, CLIP1, CLN3, CLN5, CLN8, CLPB, CLPTM1L, CLSTN1, CLTC, CMC1,
CMC2, CMPK1, CMTR1, CNBP, CNIH1, CNNM2, CNOT1, CNOT2, CNOT3, CNOT4, CNOT6, CNOT7, CNPPD1, CNPY3, COA5, COA7, COA8, COASY, COCH, COG1, COG2, COG5, COG7, COG8, COIL,
COL27A1, COL6A4P1, COMT, COP1, COPS2, COPS3, COPS4, COPS5, COPS7A, COPS7B, COPS8, COPS9, COQ2, COQ4, COQ7, COQ8A, COQ9, CORO1C, COX16, COX19, COX4I1, COX6A1, COX6B1, CPEB1, CPEB4,
CPLANE2, CPLX2, CPPED1, CPSF1, CPSF2, CPSF4, CRADD, CRCP, CREB3L4, CRELD2, CRIPT, CRK, CRKL, CRLF3, CRTAP, CRYZL1, CS, CSAD, CSDE1, CSE1L, CSGALNACT2, CSK, CSNK1A1, CSNK1G2, CSPP1,
CSRNP1, CSTF1, CSTF2, CSTF2T, CT55, CTCF, CTDP1, CTNNB1, CTNS, CTPS1, CTSA, CTSB, CTTN, CTU1, CTU2, CUEDC2, CUL4A, CUL7, CUL9, CUTA, CWC25, CWC27, CXXC1, CYB561, CYB561D1,
CYB5D2, CYB5R4, CYB5R5, CYBA, CYCS, CYP20A1, CYP51A1, CYREN, CZIB, DAD1, DALRD3, DARS2, DAZAP2, DBF4, DBF4B, DBIL5P, DBP, DCAF1, DCAF10, DCAF12, DCAF13, DCAF15, DCAF6, DCAKD, DCBLD1,
DCDC1, DCK, DCLRE1B, DCLRE1C, DCP1A, DCPH1, DCTD, DCTN1, DCTN4, DCTN5, DCTN6, DCUN1D3, DCUN1D4, DCUN1D5, DDA1, DDAH2, DDX1, DDX11L2, DDX19A, DDX19B, DDX20, DDX23, DDX27, DDX31, DDX39A,
DDX39B, DDX41, DDX46, DDX5, DDX50, DDX51, DDX54, DDX55, DDX56, DDX59, DECR1, DEDD, DEDD2, DEF6, DEF8, DENND1B, DENND6A, DENR, DEPTOR, DERL1, DERL2, DESI1, DESI2, DFFA, DFFB,
DGAT1, DGCR6L, DGCR8, DGUOK, DHDDS, DHODH, DHPS, DHRS11, DHRS13, DHX30, DHX35, DHX38, DIABLO, DIAPH1, DIDO1, DIP2B, DIPK2A, DISP2, DLD, DLEU2, DLG2, DLL4, DLX2, DLX4, DMAP1,
DMTF1, DMWD, DMXL1, DNAAF1, DNAAF11, DNAAF19, DNAAF2, DNAH14, DNAI4, DNAJA1, DNAJA3, DNAJB1, DNAJB11, DNAJB12, DNAJB14, DNAJB2, DNAJB6, DNAJB9, DNAJC14, DNAJC16, DNAJC24, DNAJC30, DNAJC8, DNAJC9, DNAJC9-AS1,
DNAL4, DNASE1L1, DNLZ, DNM2, DNMT1, DNMT3B, DNPEP, DNPH1, DNTTIP1, DOHH, DOLK, DOLPP1, DPAGT1, DPF1, DPF2, DPH1, DPH3, DPH6, DPH7, DPM1, DPP3, DPP7, DPP8, DPP9, DPY19L4,
DR1, DROSHA, DSE, DSN1, DSTYK, DTL, DTX2, DTYMK, DUS3L, DUS4L, DUSP12, DUSP8, DVL2, DXO, DYNC1I2, DYNC2I1, DYNC2I2, DYNC2LI1, DYNLL1, DYNLRB2, DYNLT1, DYNLT2, E2F3, E2F4, E2F7,
E4F1, EAPP, EARS2, ECD, ECH1, ECI1, ECSIT, EDEM3, EDF1, EEA1, EEF1A1, EEF1D, EEF1E1, EEF1E1-BLOC1S5, EEF2, EEF2KMT, EEFSEC, EEIG1, EFCAB11, EFHC1, EFTUD2, EHD3, EHMT1, EIF1, EIF1AD,
EIF1B, EIF2A, EIF2B1, EIF2B4, EIF2D, EIF2S1, EIF3B, EIF3D, EIF3F, EIF3H, EIF3K, EIF3M, EIF4A2, EIF4B, EIF4E, EIF4G1, EIF4G2, EIF5A, EIF5B, ELAC1, ELAC2, ELAVL1, ELAVL3, ELK4, ELL2,
ELOA, ELOC, ELOVL5, ELP1, ELP2, ELP6, EMC3, EMC7, EMC8, EME2, EMG1, EML3, EML4, ENDOV, ENOPH1, ENSA, ENTPD3-AS1, ENTPD5, ENY2, EOLA2, EP400, EP400P1, EPB41L4A-AS1, EPG5, EPM2AIP1,
EPN1, EPS15L1, ERBIN, ERCC4, ERCC5, ERCC6L2, ERCC6L2-AS1, ERGIC2, ERH, ERLIN2, ERMAP, ERMARD, ERP29, ERP44, ESCO1, ESCO2, ESF1, ESR2, ESRRA, ESS2, ETF1, ETFDH, ETV3, ETV4, EVI5L,
EXD2, EXD3, EXOC1, EXOC2, EXOC3, EXOC3-AS1, EXOC3L1, EXOC4, EXOC6, EXOC7, EXOSC2, EXOSC4, EXOSC6, EXOSC7, EXOSC9, EZH1, EZH2, FADD, FAF1, FAHD1, FAM114A2, FAM120B, FAM13A, FAM149B1, FAM161A,
FAM167B, FAM168B, FAM174C, FAM193B, FAM199X, FAM216A, FAM32A, FAM50B, FAM76B, FAM86C1P, FAM86C2P, FAM86DP, FAM86EP, FAM86HP, FAN1, FANCC, FANCD2, FANK1, FASTK, FASTKD3, FASTKD4, FASTKD5, FBH1, FBRSL1, FBXL13,
FBXL15, FBXO15, FBXO24, FBXO28, FBXO3, FBXO4, FBXO45, FBXO8, FBXW11, FBXW2, FBXW9, FCHSD2, FDPS, FDX2, FDXR, FEM1A, FEM1B, FEZ2, FGD6, FGFR1OP2, FHIT, FIBCD1, FIBP, FIG4, FIRRM,
FIS1, FIZ1, FKBP1A, FKBP1A-SDCBP2, FKBP7, FLII, FLJ30679, FLNA, FLT3LG, FMC1, FMO4, FMR1, FN3KRP, FNDC3A, FNIP1, FNTA, FNTB, FOXD2, FOXH1, FOXJ1, FOXJ3, FOXK2, FOXL2, FOXL2NB, FOXM1,
FOXN2, FOXRED1, FOXRED2, FRA10AC1, FRG1, FRG1BP, FRS2, FSAF1, FTH1, FUBP3, FUS, FUT2BP, FUZ, FXYD5, FXYD7, FZD8, G3BP1, G6PC3, G6PD, GAA, GABARAP, GABPA, GADD45GIP1, GAK, GALC,
GALE, GALK2, GALNS, GATB, GATC, GATD1, GBA1, GBA2, GBF1, GCFC2, GCLC, GDAP2, GDPGP1, GEMIN4, GEMIN7, GEMIN8P4, GET3, GET4, GFER, GFM1, GGA1, GGA3, GGACT, GGCX, GGNBP1,
GHITM, GID8, GIT2, GJD3, GLE1, GLI4, GLMN, GLOD4, GLRX2, GLT8D1, GLTP, GLUL, GLYCTK, GLYR1, GM2A, GMEB1, GMPPB, GNA12, GNA13, GNAI3, GNAZ, GNB1L, GNB2, GNL3, GNPAT,
GNPDA2, GNPTG, GNS, GOLGA2, GOLGA3, GOLGA4, GON4L, GOPC, GORAB, GORASP1, GORASP2, GOSR2, GOT1, GP1BB, GPATCH2L, GPBP1L1, GPN2, GPN3, GPR107, GPR137, GPRASP3, GPRC5B, GPS2, GPX4, GRHPR,
GRPEL2, GSK3A, GSK3B, GSPT1, GSTCD, GSTK1, GSTZ1, GTF2B, GTF2E2, GTF2F1, GTF2F2, GTF2H1, GTF2H3, GTF3A, GTF3C1, GTF3C2, GTF3C3, GTF3C4, GTF3C5, GTF3C6, GTPBP10, GTPBP3, GTPBP4, GUCD1, GUK1,
GUSB, GUSBP11, GUSBP2, GYPC, H2AC13, H2AC4, H3C10, H3C2, H4C4, HACD2, HAGH, HAGHL, HAPSTR1, HARS1, HARS2, HASPIN, HAUS2, HBP1, HCFC1, HCFC1R1, HCFC2, HCG11, HCG18, HDAC2, HDAC4,
HDAC6, HDGFL2, HDHD2, HEATR6, HECTD1, HECTD3, HELQ, HEMK1, HEMK2, HERC1, HERPUD2, HES1, HES3, HES4, HEXA, HEXA-AS1, HEXB, HEXD, HEXIM2, HGS, HIBADH, HIBCH, HIKESHI, HINFP, HINT2,
HIPK2, HIRA, HLCS, HMGCL, HMGCR, HMGN2, HMGN3, HMGN4, HMGXB3, HMGXB4, HMOX2, HMX3, HNRNPDL, HNRNPH1, HNRNPL, HNRNPUL1, HNRNPUL2, HNRNPUL2-BSCL2, HOOK2, HOOK3, HOXB7, HOXC13, HP1BP3, HPCA, HPS1,
HPS4, HPS5, HROB, HSD11B1L, HSDL1, HSF1, HSF2BP, HSP90AB1, HSPA14, HSPA4, HSPA8, HSPB6, HSPBAP1, HSPBP1, HSPD1, HSPE1, HSPE1-MOB4, HSPH1, HTR5A, HTRA2, HUS1, IBA57, IBTK, ICMT, IDH3B,
IDH3G, IER2, IFNAR1, IFT140, IFT172, IFT20, IFT46, IFT70A, IFT74, IFT80, IGF2R, IGHMBP2, IK, IL17D, ILF2, ILF3, ILKAP, IMMT, IMP3, IMP4, IMPDH1, ING1, ING2, ING3, ING4,
INIP, INKA2, INO80, INSIG1, INSM2, INSR, INTS1, INTS10, INTS12, INTS13, INTS14, INTS15, INTS2, INTS3, INTS5, INTS7, INVS, IPMK, IPO11, IPO4, IPPK, IQCC, IQCH, IRAG1-AS1, IRAK4,
IREB2, IRF2BP1, IRGQ, ISCA1, ISCU, ISG15, ISG20, ISG20L2, ISY1, ISY1-RAB43, ITFG1, ITSN1, ITSN2, IWS1, JADE2, JMJD4, JMJD8, JOSD2, JPX, JRK, JUND, KAT5, KAT6A, KAT7, KAT8,
KATNB1, KATNIP, KBTBD4, KBTBD7, KCNAB2, KCTD5, KCTD6, KCTD9, KDELR1, KDM4A, KDM4B, KDM5B, KDM6A, KDM8, KHDC4, KHDRBS1, KHSRP, KIAA0319L, KIAA0513, KIAA0586, KIAA0825, KIAA1143, KIAA1586, KIF13A, KIF15,
KIF16B, KIF20A, KIF22, KIF24, KIF27, KIF2C, KIF9, KIFAP3, KIFBP, KLF1, KLF13, KLHDC10, KLHDC3, KLHL11, KLHL12, KLHL15, KLHL18, KLHL21, KLHL22, KLHL27, KLLN, KMT2A, KMT2E, KMT5B, KMT5C,
KNL1, KPNA5, KPNA6, KPNB1, KPTN, KRABD3, KRABD4, KRAS, KRCC1, KXD1, KYAT1, KYAT3, L1CAM, LACTB, LAMA5, LAMP1, LAMTOR1, LAMTOR4, LAMTOR5, LANCL2, LAPTM4A, LARP7, LARS2, LAS1L, LASP1,
LATS1, LATS2, LCA5L, LCMT1, LDAH, LDHA, LEKR1, LENG1, LENG8, LGALS8-AS1, LHPP, LIAT1, LIG4, LIMD1, LIN37, LIN54, LIN7C, LINC00115, LINC00240, LINC00273, LINC00324, LINC00526, LINC00652, LINC01465, LLPH,
LMAN1, LMAN2, LMBRD2, LMF2, LMNB1, LMTK3, LNPEP, LNX2, LOC100129138, LOC100129518, LOC100129917, LOC100130417, LOC100130691, LOC100131564, LOC100131691, LOC100133315, LOC100134368, LOC100268168, LOC100270746, LOC100270804, LOC100272217, LOC100287042, LOC100287944, LOC100288069, LOC100288181,
LOC100288842, LOC100288846, LOC100289230, LOC100289361, LOC100289561, LOC100294362, LOC100505549, LOC100506023, LOC100506083, LOC100506713, LOC100506844, LOC100507250, LOC100507373, LOC100630923, LOC148413, LOC150776, LOC283922, LOC339874, LOC389247, LOC400548, LOC440600, LOC642846, LOC643770, LOC644656, LOC644961,
LOC645513, LOC648691, LOC652276, LOC728613, LOC728739, LOC728743, LONP1, LPCAT2, LPCAT3, LPGAT1, LPXN, LRBA, LRCH4, LRIF1, LRP6, LRRC37A3, LRRC40, LRRC41, LRRC46, LRRC47, LRRC57, LRRC73, LRRC8A, LRRC8B, LRRCC1,
LRRFIP2, LRSAM1, LRWD1, LSM1, LSM12, LSM4, LSM5, LTAP1, LTBP1, LTN1, LUC7L, LUC7L2, LUC7L3, LUZP6, LYAR, LYL1, LYPLAL1, LYRM1, LYRM7, LYSMD1, LZIC, LZTR1, M6PR, MADD, MAEA,
MAF1, MAFG, MAFG-AS1, MAGIX, MAIP1, MALAT1, MAN1B1, MAN2C1, MANBAL, MANF, MAP2K5, MAP2K7, MAP3K11, MAP3K12, MAP3K3, MAP4K1, MAPK1, MAPK11, MAPK14, MAPK1IP1L, MAPK8IP2, MAPK8IP3, MAPK9, MAPT, MARCHF8,
MARS1, MATCAP2, MAU2, MAX, MBD1, MBD3, MBD5, MBLAC2, MBOAT7, MBTPS1, MCAT, MCCC2, MCEE, MCM10, MCM2, MCM7, MCMBP, MCOLN1, MCRIP1, MCUR1, MDH1, MDH2, MDM4, MDN1, ME1,
MEA1, MED11, MED13, MED14, MED15, MED16, MED18, MED20, MED23, MED25, MED26, MED27, MED28, MED30, MED4, MEGF8, MEIG1, MEPCE, METAP2, METTL17, METTL18, METTL25, METTL25B, METTL26, METTL2B,
METTL3, METTL4, METTL5, METTL9, MFAP1, MFAP3, MFN1, MFN2, MFSD1, MFSD11, MFSD8, MGAT1, MGC72080, MGME1, MGST3, MIA2, MIB2, MICAL1, MICALL2, MICOS10, MICOS10-NBL1, MICOS13, MIEF2, MIEN1, MIER1,
MIF4GD, MIGA1, MIMS1, MINDY2, MIPEP, MIR1207, MIR1282, MIR142, MIR17, MIR17HG, MIR18A, MIR191, MIR210, MIR210HG, MIR2110, MIR22HG, MIR3178, MIR3188, MIR3189, MIR3190, MIR3191, MIR320A, MIR3648-1, MIR3655, MIR3656,
MIR3661, MIR3687-1, MIR3913-1, MIR3913-2, MIR3917, MIR425, MIR4258, MIR4434, MIR4469, MIR4479, MIR4515, MIR4521, MIR4523, MIR4638, MIR4651, MIR4683, MIR4727, MIR4734, MIR4754, MIR4781, MIR4784, MIR4795, MIR636, MIR638, MIR663A,
MIR663B, MIR7-3, MIR7-3HG, MIR760, MIRLET7I, MIS12, MIS18A, MITD1, MKKS, MKNK1, MKRN1, MKRN3, MKS1, MLEC, MLF2, MLH1, MLLT11, MLST8, MLYCD, MMGT1, MMS19, MMUT, MNAT1, MNT, MOCS3,
MOGS, MOK, MON1B, MON2, MORF4L1, MORN1, MORN4, MOSPD3, MPC2, MPDU1, MPG, MPHOSPH10, MPPE1, MRM1, MRM3, MRPL10, MRPL12, MRPL17, MRPL18, MRPL20, MRPL21, MRPL24, MRPL30, MRPL33, MRPL36,
MRPL37, MRPL39, MRPL4, MRPL40, MRPL41, MRPL44, MRPL45, MRPL45P2, MRPL46, MRPL47, MRPL50, MRPL54, MRPL55, MRPL57, MRPL58, MRPL9, MRPS11, MRPS15, MRPS18A, MRPS18C, MRPS2, MRPS22, MRPS23, MRPS26, MRPS34

Set: THAP1_K562_hg19_2
